ZNF225 (zinc finger protein 225)
Homo sapiens, ChEA3 tissue library, hematopoietic

Content: genes co-expressed with the factor in samples of this tissue

Co-expressed genes (300):
GABRB3, RP3-495O10.1, RP11-52B19.8, VN1R32P, TARS2P1, RIC3, RP5-827A12.2, MLXIPL, HMGB1P9, ZNF382, ZSWIM7, HTN3, MRO, LRRC74B, KCNE4, SLITRK2, DGKH, MAN1C1, HNRNPA1P62, PLA2G4C, ZNF70, CNKSR3, TMEM52B, SSTR2, HMGB1P39,
TSPAN10, SHISA2, RIDA, PCDHGA6, MOGAT3, PRSS3P1, USHBP1, CAMK2B, ZDHHC15, OLFML2A, ZNF713, CA6, MYO15A, TCTN1, ZNF716, GGT6, TCF7L1, PDE4C, CA5A, ZNF843, TCF23, DMWD, KIR3DX1, LRTM1, AC006509.7,
SLC25A34, RP11-113I24.1, PKD1L2, P2RX5-TAX1BP3, CD300LD, HAP1, KLHL36, RP11-44F14.1, TFAP4, LHFPL5, CHST5, MAST1, SYNPO2L, Z97634.3, GALR1, GREB1, ARHGEF4, MYH7B, TMEM212, OPA3, LGI1, TLCD2, CHST6, PIGR, GTF2IRD1,
SAMD5, TACC2, SLC24A2, CDKL5, NPFFR1, GJC1, GHR, RP11-124D2.7, CFAP251, MACROD2, GPR83, HES2, DENND2C, SH2D3A, C3orf70, FLJ42102, MARVELD3, ZNF793, ZBP1, ADAMTS4, AC073065.3, TMPRSS3, HAMP, GYG2P1, SAG,
AC009967.3, SCRG1, TYRO3, PROM2, PCDHB1, WNT9B, TSLIG3C, PLPP2, C4orf36, RIMS2, XKR4, DENND2A, AL645728.1, SULT2A1, AC092568.1, PRR19, RP11-15G8.1, TRPV3, RP11-286N22.8, DACT3, SLC28A2, FBXO27, LPIN3, COLEC12, PRSS27,
GLB1L3, MALL, PRKN, ARPIN, SCNN1A, CTD-2521M24.4, CTB-147N14.7, FBLIM1, ANKS1B, CYP3A43, ZNF774, AC009947.2, ONECUT3, RP11-468N14.7, DNAL1, RP11-153F5.2, RP1-202I21.3, RP11-564H18.1, AP000351.4, RP11-529J17.5, FXYD6P3, RP11-627K11.5, RP11-17E15.1, IGHVII-62-1, AC087651.1,
AC005042.1, AC006499.9, AC007322.5, AC008622.1, AC008641.1, AC011380.1, AC012363.1, AC016734.1, AC018902.1, AC022210.1, AC026449.1, AC055866.1, AC069499.1, AC073130.2, AC091304.1, AC098784.1, AC104581.1, AC105009.1, AC126407.1, AL049872.1, AL138751.1, AL158839.1, AL356135.1, AP001888.1, CR759815.1,
CR847794.1, CT476828.15, CT476828.7, CT476828.8, CTD-2031P19.4, GU182354.5, GU182358.3, HCG19P, IGHD1-1, IGHD1-14, IGHD1-20, IGHD1-26, IGHD1-7, IGHD1OR15-1A, IGHD1OR15-1B, IGHD2-21, IGHD4-11, IGHD4-17, IGHD4-23, IGHD4-4, IGHD4OR15-4A, IGHD4OR15-4B, IGHD5-12, IGHD5-18, IGHD5-24,
IGHD5-5, IGHD5OR15-5A, IGHD5OR15-5B, IGHD6-13, IGHD6-19, IGHD6-25, IGHD6-6, IGHD7-27, IGHV1OR16-2, IGHVIII-22-2, KRT18P53, NMTRS-TGA3-1, RP1-66C13.2, RP11-145M9.2, RP11-157B13.10, RP11-23E10.5, RP11-324E6.8, RP11-395E19.5, RP11-432M8.4, RP11-435I10.6, RP11-467N20.8, RP11-552E4.4, RP6-166C19.17, RP6-166C19.18, RP6-166C19.20,
RP6-166C19.23, RPL41P5, TRBD1, TRDD1, TRDD2, TRDD3, TSPY16P, USP9YP22, USP9YP24, WI2-1043J20.1, GS1-388B5.8, RP5-1193P9.2, TSPY21P, CH17-184J24.5, RP11-483E23.12, RP11-536P16.11, AC087499.8, RP11-507A3.1, AC063956.1, AC063956.2, ZC3H12D, AC006335.10, CT47A6, AC137527.2, CTD-2057D4.2,
CYP3A137P, RP13-177J6.1, RP13-177J6.2, AC010154.2, TRAPPC2P9, RP1-37N7.7, RP11-105L10.1, TSPY18P, TSPY19P, ELOCP13, CTD-2579N5.4, RP11-42I10.3, RP11-485B17.12, KRTAP9-11P, DUX4L12, GU182354.3, CH17-223I5.7, RP11-790L1.3, RP4-608O15.3, KRTAP5-14P, RP11-1236K1.11, AL135842.1, RP11-492L8.1, PRAMEF28P, KSR1P1,
RP6-166C19.12, RP6-166C19.13, RP6-166C19.15, RP6-166C19.16, RP6-166C19.19, RP6-166C19.21, AGPAT5P1, REXO1L4P, RPS27AP14, RP11-568A7.1, RP11-932O9.3, RP1-107N3.2, RP11-160K17.1, SLC29A4, AC004386.3, RP1-232L24.5, SLC25A1P2, AC007557.5, RP11-373F14.2, RP11-111M22.2, RP1-209B9.2, RP11-75A5.1, RP5-1014O16.9, ELOCP5, RP5-901A4.5
